# Hyperesthesia

Organism: Homo sapiens
Source: Human Phenotype Ontology gene annotations

Increased sensitivity to stimulation, excluding the special senses, which may refer to various modes of cutaneous sensibility including touch and thermal sensation without pain, as well as to pain.

Genes with this phenotype in their diseases (8):
- PSAP (prosaposin): Infantile Krabbe disease (ORPHA:206436, occasional)
- NF2 (NF2, moesin-ezrin-radixin like (MERLIN) tumor suppressor): Full NF2-related schwannomatosis (ORPHA:637, frequent)
- HRAS (HRas proto-oncogene, GTPase): Phakomatosis pigmentokeratotica (ORPHA:2874, very rare)
- NTRK1 (neurotrophic receptor tyrosine kinase 1): Hereditary sensory and autonomic neuropathy type 4 (ORPHA:642, very rare)
- ATL1 (atlastin GTPase 1): Autosomal dominant spastic paraplegia type 3 (ORPHA:100984, very rare)
- FDXR (ferredoxin reductase): multiple mitochondrial dysfunctions syndrome 9B (OMIM:620887, 1/1)
- GALC (galactosylceramidase): Infantile Krabbe disease (ORPHA:206436, occasional)
- COL1A1 (collagen type I alpha 1 chain): Caffey disease (ORPHA:1310, frequent)

Identifier: HP:0100963
Synonyms: Hyperaesthesia
Parent terms: is a Abnormal exteroceptive sensation
